INTS13 (Homo sapiens): relations recorded in curated interaction databases

INTS13 interacts with APEX1 (BioGRID) [PMID 28986522]; AR (BioGRID) [PMID 33640491]; ARHGAP24 (BioGRID) [PMID 36168627]; BRD4 (BioGRID) [PMID 30554943, 32416067]; BRWD3 (BioGRID) [PMID 31753913]; C6orf62 (BioGRID) [PMID 33961781]; C9orf78 (BioGRID) [PMID 35241646]; CBFB (IntAct) [PMID 20195357]; CIC (BioGRID) [PMID 29844126]; DCAF12 (BioGRID) [PMID 37689310]; DENND4A (IntAct/BioGRID) [PMID 30021884]; DHX9 (BioGRID) [PMID 35831314]; EGLN3 (BioGRID) [PMID 26972000]; EPB41L5 (BioGRID) [PMID 33961781]; ESR1 (IntAct/BioGRID) [PMID 31527615]; ESR2 (BioGRID) [PMID 29509190]; FEM1A (BioGRID) [PMID 33961781]; GATA4 (BioGRID) [PMID 35182466]; GDI1 (IntAct/BioGRID) [PMID 26496610]; H4C1 (BioGRID) [PMID 30804502]; H4C11 (BioGRID) [PMID 30804502]; H4C12 (BioGRID) [PMID 30804502]; H4C13 (BioGRID) [PMID 30804502]; H4C14 (BioGRID) [PMID 30804502]; H4C15 (BioGRID) [PMID 30804502].
INTS13 interacts with H4C16 (BioGRID) [PMID 30804502]; H4C2 (BioGRID) [PMID 30804502]; H4C3 (BioGRID) [PMID 30804502]; H4C4 (BioGRID) [PMID 30804502]; H4C5 (BioGRID) [PMID 30804502]; H4C6 (BioGRID) [PMID 30804502]; H4C8 (BioGRID) [PMID 30804502]; H4C9 (BioGRID) [PMID 30804502]; HDGF (IntAct/BioGRID) [PMID 21907836]; HNF4A (BIND) [PMID 14988562]; HOPX (IntAct/BioGRID) [PMID 28514442]; IMPDH2 (BioGRID) [PMID 26344197]; INTS1 (IntAct/BioGRID) [PMID 20133760, 26344197, 32647223]; INTS10 (IntAct/BioGRID) [PMID 24981860, 28514442, 32647223, 33548203, 33961781]; INTS11 (IntAct) [PMID 32647223, 33548203]; INTS14 (IntAct/BioGRID) [PMID 24981860, 26344197, 26496610, 32647223, 33548203]; INTS15 (BioGRID) [PMID 26344197]; INTS2 (BioGRID) [PMID 26344197]; INTS3 (BioGRID) [PMID 20133760]; INTS4 (IntAct/BioGRID) [PMID 26344197, 32647223, 33548203]; INTS5 (BioGRID) [PMID 20133760]; INTS6 (BioGRID) [PMID 20133760, 34004147]; INTS6L (BioGRID) [PMID 26344197]; INTS7 (IntAct/BioGRID) [PMID 26344197, 32647223]; INTS9 (IntAct) [PMID 32647223, 33548203].
INTS13 interacts with JMJD6 (BioGRID) [PMID 22863883]; LRRK2 (IntAct) [PMID 31046837]; NAA10 (BioGRID) [PMID 35831314]; NAA15 (BioGRID) [PMID 22939629]; NR3C1 (BioGRID) [PMID 31182584]; PDAP1 (BioGRID) [PMID 35831314]; PLEKHA4 (BioGRID) [PMID 31091453]; POLR2K (BioGRID) [PMID 35271311]; PPP2CA (BioGRID) [PMID 35271311]; PPP2R1A (IntAct/BioGRID) [PMID 28330616]; PRKN (BioGRID) [PMID 35509820]; RELA (BioGRID) [PMID 35831314]; RNU12 (IntAct) [PMID 32647223]; RRM2B (BioGRID) [PMID 35831314]; SEM1 (BioGRID) [PMID 35271311]; SNW1 (IntAct/BioGRID) [PMID 20467437]; SNX2 (BioGRID) [PMID 26344197, 35831314]; SSRP1 (BioGRID) [PMID 35271311]; SUPT5H (BioGRID) [PMID 35271311]; SWAP70 (BioGRID) [PMID 22863883]; TIPARP (BioGRID) [PMID 35439318]; TLE3 (BioGRID) [PMID 37689310]; TNIK (BioGRID) [PMID 32640226]; TP53BP1 (IntAct/BioGRID) [PMID 29656893]; TRIM67 (BioGRID) [PMID 36215168].
INTS13 interacts with UQCR11 (BioGRID) [PMID 33961781]; WDR82 (BioGRID) [PMID 37689310]; XRCC6 (IntAct/BioGRID) [PMID 30021884]; ZEB1 (BioGRID) [PMID 34462429]; ZMYND8 (BioGRID) [PMID 31753913]; ZNF655 (IntAct/BioGRID/HPRD) [PMID 16189514, 31515488]; ZRANB1 (BioGRID) [PMID 35944360].
INTS13 is in a complex with INTS1 (IntAct) [PMID 14681455, 32647223, 32697989, 33548203]; INTS10 (IntAct) [PMID 14681455, 32647223, 32697989, 33548203]; INTS11 (IntAct) [PMID 14681455, 32647223, 32697989, 33548203]; INTS12 (IntAct) [PMID 14681455, 32647223, 32697989, 33548203]; INTS14 (IntAct) [PMID 14681455, 32647223, 32697989, 33548203]; INTS2 (IntAct) [PMID 14681455, 32647223, 32697989, 33548203]; INTS3 (IntAct) [PMID 14681455, 32647223, 32697989, 33548203]; INTS4 (IntAct) [PMID 14681455, 32647223, 32697989, 33548203]; INTS5 (IntAct) [PMID 14681455, 32647223, 32697989, 33548203]; INTS6 (IntAct) [PMID 14681455, 32647223, 32697989, 33548203]; INTS7 (IntAct) [PMID 14681455, 32647223, 32697989, 33548203]; INTS8 (IntAct) [PMID 14681455, 32647223, 32697989, 33548203]; INTS9 (IntAct) [PMID 14681455, 32647223, 32697989, 33548203].